# MEPAZINE

Organism: Homo sapiens
Source: DSigDB
Evidence: PubChem bioassay activity

Targets (1):
- ESR1 (estrogen receptor 1): Potency 18.9959 uM; Ratio Potency (uM) 23.0141 uM
